# spermatogenic failure 28

Organism: Drosophila melanogaster
Source: Alliance of Genome Resources disease annotations
Evidence codes: IEA electronic annotation

A spermatogenic failure characterized by nonobstructive azoospermia and a Sertoli cell-only phenotype in testes that has material basis in homozygous or compound heterozygous mutation in the FANCM gene on chromosome 14q21.2.

Associated genes (1):
- Fancm (Fanconi anemia group M helicase): implicated via orthology, IEA based on FANCM (Hsa)

Identifier: DOID:0111916
Synonyms: SPGF28
Parent terms: is a autosomal recessive disease; is a spermatogenic failure
